Organism: Homo sapiens
Source: miEAA, GO Annotations indirect mature

microRNAs (75):
hsa-miR-5582-3p, hsa-miR-3928-3p, hsa-miR-302b-3p, hsa-miR-302a-3p, hsa-miR-548az-3p, hsa-miR-6826-3p, hsa-miR-372-3p, hsa-miR-548f-3p, hsa-miR-892c-5p, hsa-miR-3125, hsa-miR-4637, hsa-miR-3119, hsa-miR-1183, hsa-miR-8066, hsa-miR-302e, hsa-miR-21-5p, hsa-miR-548g-3p, hsa-miR-520d-3p, hsa-miR-320a-3p, hsa-miR-569, hsa-miR-4513, hsa-miR-6749-3p, hsa-miR-3136-5p, hsa-miR-26b-5p, hsa-miR-520a-3p,
hsa-miR-645, hsa-miR-4687-5p, hsa-miR-548ar-3p, hsa-miR-335-5p, hsa-miR-6873-3p, hsa-miR-548e-3p, hsa-miR-520b-3p, hsa-miR-519a-3p, hsa-miR-302c-3p, hsa-miR-5189-3p, hsa-miR-129-2-3p, hsa-miR-633, hsa-miR-6817-3p, hsa-miR-618, hsa-miR-506-5p, hsa-miR-302d-3p, hsa-miR-373-3p, hsa-miR-3152-3p, hsa-miR-4439, hsa-miR-7976, hsa-miR-302a-5p, hsa-miR-4474-5p, hsa-miR-6859-5p, hsa-miR-3916, hsa-miR-4691-5p,
hsa-miR-520f-5p, hsa-miR-376a-3p, hsa-miR-519c-3p, hsa-miR-548a-3p, hsa-miR-4704-3p, hsa-miR-148a-3p, hsa-miR-124-3p, hsa-miR-92a-3p, hsa-miR-943, hsa-miR-6895-3p, hsa-miR-2053, hsa-miR-6779-3p, hsa-miR-6792-3p, hsa-miR-520e-3p, hsa-miR-454-5p, hsa-miR-6857-3p, hsa-miR-4732-3p, hsa-miR-6756-3p, hsa-miR-520c-3p, hsa-miR-7110-3p, hsa-miR-6759-3p, hsa-miR-6883-3p, hsa-miR-6855-3p, hsa-miR-129-1-3p, hsa-miR-519b-3p

microRNA set: biomineral tissue development (GO:0031214)
